Disease: dermatographia
Species: Rattus norvegicus
Database: Rat Genome Database disease ontology annotations
Description: A physical urticaria induced by stroking of the skin.
Identifier: DOID:743
Synonyms: DDU; dermatographic urticaria; dermo-distortive urticaria; dermodistortive urticaria; dermographism; familial dermatographism
Parent terms: is a physical urticaria
Evidence codes: ISO sequence orthology

Genes annotated directly (1):
- Mpo (myeloperoxidase): ISO from ClinVar PMID:15108282
